Disease: INTELLECTUAL DEVELOPMENTAL DISORDER WITH PERSISTENCE OF FETAL HEMOGLOBIN
Species: Rattus norvegicus
Database: Rat Genome Database disease ontology annotations
Description: This is a disease characterized by delayed psychomotor development, intellectual disability, variable dysmorphic features, including microcephaly, downslanting palpebral fissures, strabismus, and external ear abnormalities, and asymptomatic persistence of fetal hemoglobin.
Identifier: DOID:9006994
Synonyms: BCL11A-related condition; BCL11A-RELATED INTELLECTUAL DISABILITY; Dias-Logan syndrome; INTELLECTUAL DEVELOPMENTAL DISORDER WITH HEREDITARY PERSISTENCE OF FETAL HEMOGLOBIN
Parent terms: is a delta beta-thalassemia; is a intellectual disability; is a Psychomotor Disorders
Evidence codes: ISO sequence orthology

Genes annotated directly (1):
- Bcl11a (BCL11 transcription factor A): ISO from OMIM; ISO from ClinVar PMID:22542183
